Organism: Homo sapiens
Source: Harmonizome dataset HPO Gene-Disease Associations
Set type: phenotype
Association: gene-phenotype associations by mapping disease genes to disease phenotypes
Measurement: association by data aggregation

Genes (805):
IDUA, VPS13B, PTH1R, AR, PRDM5, SLC2A10, IFT43, MMP13, STAT3, BAZ1B, SLC37A4, LRRC8A, SPEG, GORAB, CRTAP, CD81, PLOD3, PPT1, SDHA, HRAS, RAG2, MAP2K2, B4GALT7, ERCC4, MMP14,
MT-ND4, WDR35, ERCC2, HPGD, RETREG1, SGCG, CCR6, PEX1, MATN3, TMEM165, COL5A1, EVC2, ASAH1, AP2S1, NSUN2, OTX2, ACTG1, MT-CO3, GLRB, GLA, COMT, CTLA4, SDHAF1, CPT2, PDE8B,
UFD1, RARS2, RAF1, ALG13, NPR2, PRPS1, PTPN22, COL27A1, ABCA12, MVK, AP4E1, ADGRG1, NOTCH3, FLNB, COL9A3, COL1A1, BHLHA9, ITGB4, MLX, CAV1, TRPV4, PIK3R2, CYP19A1, GDF3, LMNA,
ACADS, MUSK, NOG, SMOC1, SERPINF1, KIF1A, RPS6KA3, PYCR1, SULF1, ACTB, PORCN, FUCA1, CUL4B, MT-TW, PHF6, SLX4, HBB, WNT7A, DOK7, CPOX, KCNJ11, GTF2I, ERCC1, PTCH2, LAMB3,
NAGLU, RAB33B, ROR2, SHH, EMG1, FANCM, WAS, FERMT1, C12orf57, FKBP10, POMK, FANCF, NRAS, KIF7, SEC23A, TGFB2, HSPD1, SHROOM4, GDAP1, MEFV, ADA2, COL2A1, PEX7, FLVCR2, RBM8A,
PCNA, FGB, PIGL, BAG3, CYP27A1, MT-ND1, SOX2, PLEKHG5, KIAA0319L, SHOC2, LMX1B, GLB1, FGF16, RBBP8, RIPK4, PLP1, FLVCR1, ERCC5, FGG, SF3B4, DPM1, CBS, LRP4, SGCA, RECQL4,
CPAP, NLRP3, HOXA13, CHRND, TFAP2A, IL6, ERCC8, MUC1, ABCD3, CHSY1, GAD1, F2, ZDHHC9, TRPV3, HOXD13, B3GALT6, MECP2, GSC, LTBP4, HGSNAT, ANTXR2, DHODH, CHRNB1, DES, ELN,
PLCG2, ALX3, VDR, GALNS, GP1BB, SMAD4, MAGEL2, EPOR, BANF1, FBLN5, RAB18, CUL7, KCNAB2, POMP, GPC6, DHCR24, TNFSF12, NKX3-2, ALDH3A2, PRDM16, SBDS, SMAD3, NSD1, PLOD1, SLC16A2,
POMT2, PTPN2, GCDH, TF, RNU4ATAC, ORC4, SLC35A3, F7, RAB3GAP1, EMD, PTHLH, TPM3, NDN, ELP1, DNM2, AP4B1, CDT1, CISD2, CNTN1, PAX3, PCNT, ACP5, TBX1, CCDC8, ECEL1,
CAPN3, MYOT, SRD5A3, GLUL, CEP152, EFNB1, ZNF335, ALOXE3, MT-TL1, F10, CRLF1, NF1, WNT5A, AIMP1, GNPTG, PAX2, CYP27B1, C1R, FHL1, MT-ND5, GBA1, PFKM, FKRP, ZNF592, PIK3R1,
TREX1, MGP, GTF2H5, LTBP2, ATP7B, CTSC, C19orf12, TNFRSF13C, MS4A1, FGD1, COL12A1, TNXB, IDH1, TBX5, NTRK1, VWF, SOX10, TSEN54, SEPTIN9, POLD1, MT-TS1, HUWE1, MT-ND6, HOXA11, GNPAT,
XYLT1, KMT2D, ZC4H2, BCR, TBX4, KCNJ1, FBN2, BPNT2, UROS, KLHL41, COL9A2, GLRA1, POR, GCK, SCARB2, AGA, CDC6, ANKRD55, SLC12A3, RAB3GAP2, P3H1, TYK2, PRKCD, FGFR2, SLC35D1,
NOD2, TMEM70, IL12B, FIG4, LRBA, GBA2, TGM1, EFEMP2, COLEC11, MESP2, STUB1, HJV, ATP7A, HSPG2, FGFR1, STAC3, ALS2, HOXD10, TRPS1, IKBKG, NLRP12, ARID1A, DPAGT1, CFL2, FGF9,
PHYH, DYNC2H1, CTNNB1, CDH3, KCNJ2, FAM20C, KCNJ8, IGLL1, F13A1, DHCR7, LMNB2, COL3A1, NSDHL, GRIP1, CTNND2, NT5E, VANGL1, COL1A2, FANCI, COL7A1, TLR4, SMC3, ADAMTS10, SLC26A2, EXOSC3,
MT-TQ, EZH2, ARX, ADAMTS2, PIGV, PTF1A, IL23R, KAT6B, SLC52A3, COMP, ACAN, MT-TH, POMT1, KDM6A, ABCG5, IL12RB2, PLAU, NAA10, PQBP1, SPART, IRX5, DNASE1L3, ATRX, LIMK1, ITCH,
RBM28, G6PC1, PEPD, CTDP1, UMOD, RYR1, GBE1, APC, LFNG, CHAT, EIF4A3, MT-CO1, DRD5, BRCA2, RFC2, NIPBL, TBC1D7, SEPSECS, AP4S1, GATA1, KIF5A, HGD, TGFBR1, ALPL, ACTG2,
RIT1, NT5C2, MT-CO2, FGF23, CANT1, DST, CASR, NEB, LPIN2, RPS19, ATR, MAP2K1, FBN1, SKI, ALDH18A1, REEP1, COL5A2, NFKB2, MCOLN1, WDR19, CRYAB, SCARF2, LIG4, TWIST1, SLC29A3,
CFI, FA2H, JAK2, ADAMTSL2, ITGA6, VRK1, SMC1A, CHST3, LAMC2, RAD21, MAFB, BIN1, EVC, FNBP4, UMPS, PTEN, ARSB, B3GAT3, GPC3, PTPN11, KDM5C, SLC6A5, BMP1, WASHC5, ABCC9,
RAPSN, SHOX, A2ML1, FANCL, MASP1, MYH8, ZMPSTE24, GNS, PRG4, BRIP1, RAI1, GATA3, CD79A, ASXL1, MT-TF, SCN4A, ALOX12B, PITX1, TBL2, CLIC2, IFITM5, CYP26B1, ADNP, EPCAM, KRT1,
PSTPIP1, PIGA, DMPK, FUZ, PRTN3, PSMB8, THRA, ZBTB20, PIP5K1C, HDAC6, TRIP11, GJB6, TCTN3, OBSL1, ABHD12, ADAMTSL4, TBC1D20, PRKAR1A, MMP9, TNNI2, FBLN1, DDR2, DPM2, FREM2, SNRPN,
CLIP2, RTN2, PHGDH, PLOD2, AIP, TFAP2B, INPPL1, OCRL, IFT172, CD79B, RAD51C, MLH1, ALG3, GMPPB, TREM2, PCYT1A, COL10A1, WNK1, NDE1, MT-TS2, GLI3, ECE1, CCN2, SOS1, SMS,
NIN, ARID1B, SOX9, IFT122, SIL1, TET2, KIF5C, FKTN, CR2, SALL1, IL1RAPL1, VIPAS39, ZNF469, HFE, RAB23, OFD1, GPHN, FAS, CREBBP, CTNS, TPM2, MEGF8, ESCO2, HYAL1, B3GLCT,
MMP2, CCN6, SERPINF2, HNRNPDL, IL2RA, ACVR1, ZFYVE27, AMER1, TGFBR2, SERPINH1, IRF5, RUNX2, SATB2, SMARCA4, UBE3B, GGCX, UBA1, MEOX1, COL6A3, ACTA1, CLCF1, AP1S2, HLA-DRB1, FANCC, COL6A1,
BLNK, MSH6, HPRT1, WFS1, MSH2, PMM2, SLC12A1, BICD2, HNF1B, STING1, MED12, TNFRSF13B, GUSB, BRAF, EIF2AK3, L1CAM, PLEC, GTF2IRD1, SELENON, COL18A1, ABCC6, MAPK1, CHRNE, FGA, HES7,
PAFAH1B1, SLC34A3, CD96, SLC9A6, SLCO5A1, GNA11, MIPOL1, MBD5, PIGT, SUFU, FGF10, GHR, FLII, DLL3, MIF, FAT4, TNFSF11, GPC4, SMARCAL1, ELOVL4, CCDC22, DYNC2I1, MBTPS2, CNTNAP1, SMARCA2,
TNNT1, AKT1, ARNT2, F8, BCOR, KRAS, PMS2, SCN9A, MKKS, WRN, EYA1, UBR1, CHRNG, CTC1, MYBPC1, COL6A2, LAMA2, LIAS, LARGE1, PIEZO2, IHH, SLC6A8, HMBS, CHMP1A, AP3B1,
DAG1, GNAS, TGFB1, ERCC3, NOTCH2, FGFR3, IL10, IDH2, CCBE1, TBX2, KANSL1, ICOS, HBA2, HIRA, TNNT3, SLC39A13, ADCY6, KIF22, BMP4, HDAC4, NLRP1, COL17A1, PTDSS1, CHST14, FLNA,
CHD7, CYP2R1, CAVIN1, PHEX, DMD, EBP, CD247, FMR1, CD19, ALG1, COL9A1, ERF, IBA57, PTCH1, TBX15, CLCN7, SPG11, SMARCE1, EXT2, SRCAP, FRAS1, GJA1, ATP6V0A2, MTM1, CHRNA1,
C4A, FANCE, TBX22, TNPO3, PUF60, GABRD, IRF6, TRAPPC2, IDS, LIFR, PDGFRB, COL11A1, GJB2, EXT1, ERCC6, TBX6, ORC1, SMARCB1, CLCN5, GLE1, PIK3CA, PSAT1, SALL4, MPST, ABCG8,
SLC40A1, CA2, ANKRD11, MPL, HBA1, RAG1, SLC25A19, NFIX, PEX5, RMRP, CHRM3, ORC6, VTI1A, ANTXR1, LEMD3, ANKH, CRKL, FANCA, TRAPPC11, TYROBP, BMPR1B, YWHAE, SUMF1, LBR, STAT4,
SEMA3E, ERBB3, DYM, INS, SH3PXD2B, ARVCF, SOX11, GNPTAB, LRP5, GJB1, ATRIP, TCF3, VPS53, MYH3, IL2RB, SLC12A6, WIPF1, IL1RN, GDF6, F9, UPF3B, TMCO1, LAMA3, FANCG, IGHMBP2,
TUBB3, CBL, BTK, IGHM, ABCC8, PALB2, LMBR1, HDAC8, SETBP1, SLCO2A1, RIN2, HAMP, HLA-DPB1, TRMT10A, HLA-B, COL11A2, TNFRSF1A, SEMA5A, EPG5, TP63, SGSH, DCHS1, CES1, GDF5, FANCB,
VPS33B, RET, MEGF10, TBX3, FANCD2

Gene set: abnormal joint morphology
An abnormal structure or form of the joints, i.e., one or more of the articulations where two bones join. (Human Phenotype Ontology, HP_0001367)
Link: http://compbio.charite.de/hpoweb/showterm?id=HP:0001367
